abnormal tail position or orientation
Mus musculus, Mouse Genome Informatics, Mammalian Phenotype annotations of single-gene genotypes

tail is displaced from the normal location and/or does not orient in a typical pattern

Identifier: MP:0013176
Parent terms: is a abnormal tail morphology

Genes whose perturbation gives this phenotype (12):
- Aktip (AKT interacting protein): Fts/Fts PMID:7956835; Fts/Fts PMID:9376323
- Cited2 (Cbp/p300-interacting transactivator, with Glu/Asp-rich carboxy-terminal domain, 2): Cited2<tm1Bha>/Cited2<tm1Bha> PMID:15475956
- Edar (ectodysplasin-A receptor): Edar<dl-Btlr>/Edar<dl-Btlr>
- Edaradd (EDAR associated via death domain): Edaradd<cr-Btlr>/Edaradd<cr-Btlr>
- Fgfr3 (fibroblast growth factor receptor 3): Fgfr3<m1J>/Fgfr3<m1J>
- Kmt2a (lysine (K)-specific methyltransferase 2A): Kmt2a<tm1(AFF1)Ksy>/Kmt2a<+> PMID:16551973
- Mecom (MDS1 and EVI1 complex locus): Mecom<tm1Aspe>/Mecom<tm1Aspe> PMID:24316420
- Mgat1 (mannoside acetylglucosaminyltransferase 1): Mgat1<tm1Jxm>/Mgat1<tm1Jxm> PMID:8187759
- Pax1 (paired box 1): Pax1<un-i>/Pax1<un-i> PMID:16093716
- Rplp1 (ribosomal protein lateral stalk subunit P1): Rplp1<tm1.1Melt>/Rplp1<tm1.2Melt> PMID:24959908
- Skax12: Skax12/Skax12<+>
- sno (snubnose): sno/sno PMID:782223
